Organism: Homo sapiens
Source: Enrichr library Rare Diseases AutoRIF Gene Lists
Set type: genes associated with a disease
Resource: https://amp.pharm.mssm.edu/geneshot/

Genes (52):
- SEC23A (SEC23 homolog A, COPII component)
- FOXG1 (forkhead box G1)
- EPG5 (ectopic P-granules 5 autophagy tethering factor)
- C2 (complement C2)
- BRD4 (bromodomain containing 4)
- FGF9 (fibroblast growth factor 9)
- LMNA (lamin A/C)
- SLC9A6 (solute carrier family 9 member A6)
- MARCO (macrophage receptor with collagenous structure)
- CDKL5 (cyclin dependent kinase like 5)
- BMP4 (bone morphogenetic protein 4)
- MECP2 (methyl-CpG binding protein 2)
- MBNL1 (muscleblind like splicing regulator 1)
- CLC (Charcot-Leyden crystal galectin)
- SIL1 (SIL1 nucleotide exchange factor)
- RECQL4 (RecQ like helicase 4)
- POLE (DNA polymerase epsilon, catalytic subunit)
- COL11A2 (collagen type XI alpha 2 chain)
- CCN2 (cellular communication network factor 2)
- CREBBP (CREB binding lysine acetyltransferase)
- TCF4 (transcription factor 4)
- SELENON (selenoprotein N)
- CRYAB (crystallin alpha B)
- MYOT (myotilin)
- MMP23B (matrix metallopeptidase 23B)
- COL2A1 (collagen type II alpha 1 chain)
- MAK (male germ cell associated kinase)
- ERCC6 (ERCC excision repair 6, chromatin remodeling factor)
- ALG3 (ALG3 alpha-1,3- mannosyltransferase)
- PEX11B (peroxisomal biogenesis factor 11 beta)
- MMP23A (matrix metallopeptidase 23A (pseudogene))
- MAF (MAF bZIP transcription factor)
- LONP1 (lon peptidase 1, mitochondrial)
- ERG (ETS transcription factor ERG)
- SIX5 (SIX homeobox 5)
- IARS2 (isoleucyl-tRNA synthetase 2, mitochondrial)
- IFT88 (intraflagellar transport 88)
- DMPK (DM1 protein kinase)
- GJA3 (gap junction protein alpha 3)
- COL11A1 (collagen type XI alpha 1 chain)
- BCOR (BCL6 corepressor)
- EBP (EBP cholestenol delta-isomerase)
- INPP5K (inositol polyphosphate-5-phosphatase K)
- CNBP (CCHC-type zinc finger nucleic acid binding protein)
- CELF1 (CUGBP Elav-like family member 1)
- SRD5A2 (steroid 5 alpha-reductase 2)
- CASK (calcium/calmodulin dependent serine protein kinase)
- GMFB (glia maturation factor beta)
- MTM1 (myotubularin 1)
- EP300 (EP300 lysine acetyltransferase)
- MAB21L2 (mab-21 like 2)
- SMAD4 (SMAD family member 4)

Gene set: Cataract skeletal anomalies
